# GNG12-AS1

Organism: Homo sapiens
Source: Enrichr library lncHUB lncRNA Co-Expression
Set type: genes whose expression correlates most with the named gene across public RNA-seq samples
Resource: https://amp.pharm.mssm.edu/lnchub/

Genes (100):
- TTC23 (tetratricopeptide repeat domain 23)
- LSM10 (LSM10, U7 small nuclear RNA associated)
- AP1S2 (adaptor related protein complex 1 subunit sigma 2)
- ILK (integrin linked kinase)
- CCDC50 (coiled-coil domain containing 50)
- SRPX (sushi repeat containing protein X-linked)
- STX8 (syntaxin 8)
- OPN1SW (opsin 1, short wave sensitive)
- DIP2C (DIP2 acetate--CoA ligase C (putative))
- TIMP2 (TIMP metallopeptidase inhibitor 2)
- PYURF (PIGY upstream open reading frame)
- CFL2 (cofilin 2)
- SOX10 (SRY-box transcription factor 10)
- EMP3 (epithelial membrane protein 3 (MAM blood group))
- LIX1L (limb and CNS expressed 1 like)
- SPATA6 (spermatogenesis associated 6)
- CZIB (CXXC motif containing zinc binding protein)
- BNC2 (basonuclin zinc finger protein 2)
- SAMD4A (sterile alpha motif domain containing 4A)
- GMPR (guanosine monophosphate reductase)
- SPRY2 (sprouty RTK signaling antagonist 2)
- MLANA (melan-A)
- ALX1 (ALX homeobox 1)
- LRRN4CL (LRRN4 C-terminal like)
- EVI5 (ecotropic viral integration site 5)
- GNG7 (G protein subunit gamma 7)
- ST3GAL6 (ST3 beta-galactoside alpha-2,3-sialyltransferase 6)
- IGSF11 (immunoglobulin superfamily member 11)
- ST3GAL3 (ST3 beta-galactoside alpha-2,3-sialyltransferase 3)
- LRMDA (leucine rich melanocyte differentiation associated)
- TRIB2 (tribbles pseudokinase 2)
- PKNOX2 (PBX/knotted 1 homeobox 2)
- DOCK7 (dedicator of cytokinesis 7)
- CRTAP (cartilage associated protein)
- GTF2A1L (general transcription factor IIA subunit 1 like)
- MUL1 (mitochondrial E3 ubiquitin protein ligase 1)
- CABLES1 (Cdk5 and Abl enzyme substrate 1)
- PRKD1 (protein kinase D1)
- UBE2D4 (ubiquitin conjugating enzyme E2 D4)
- NFIA (nuclear factor I A)
- MTFR1L (mitochondrial fission regulator 1 like)
- SYDE1 (synapse defective Rho GTPase activating protein 1)
- RHOQ (ras homolog family member Q)
- MITF (melanocyte inducing transcription factor)
- RAB3IL1 (RAB3A interacting protein like 1)
- EDNRB (endothelin receptor type B)
- B3GLCT (beta 3-glucosyltransferase)
- ST3GAL4 (ST3 beta-galactoside alpha-2,3-sialyltransferase 4)
- PIP4P2 (phosphatidylinositol-4,5-bisphosphate 4-phosphatase 2)
- UBL3 (ubiquitin like 3)
- SDC3 (syndecan 3)
- SLC18B1 (solute carrier family 18 member B1)
- FERMT2 (FERM domain containing kindlin 2)
- SYNM (synemin)
- RHOJ (ras homolog family member J)
- PIGY (phosphatidylinositol glycan anchor biosynthesis class Y)
- ANKRD13C-DT (ANKRD13C divergent transcript)
- CEP295NL (CEP295 N-terminal like)
- UROD (uroporphyrinogen decarboxylase)
- TREH (trehalase)
- ARSK (arylsulfatase family member K)
- SDCBP (syndecan binding protein)
- CC2D2A (coiled-coil and C2 domain containing 2A)
- PDZRN3 (PDZ domain containing ring finger 3)
- GNG12 (G protein subunit gamma 12)
- SMIM10 (small integral membrane protein 10)
- SORT1 (sortilin 1)
- NMNAT1 (nicotinamide nucleotide adenylyltransferase 1)
- ZNF106 (zinc finger protein 106)
- MYEF2 (myelin expression factor 2)
- HSPB6 (heat shock protein family B (small) member 6)
- PIGF (phosphatidylinositol glycan anchor biosynthesis class F)
- SLC35B4 (solute carrier family 35 member B4)
- CA14 (carbonic anhydrase 14)
- ANXA5 (annexin A5)
- PKIG (cAMP-dependent protein kinase inhibitor gamma)
- PCDH7 (protocadherin 7)
- SLC24A5 (solute carrier family 24 member 5)
- STON1-GTF2A1L (STON1-GTF2A1L readthrough)
- ITPKB (inositol-trisphosphate 3-kinase B)
- C10orf90 (chromosome 10 open reading frame 90)
- EPM2A (EPM2A glucan phosphatase, laforin)
- PHC2 (polyhomeotic homolog 2)
- VIM (vimentin)
- HMCN1 (hemicentin 1)
- PAX3 (paired box 3)
- CNN3 (calponin 3)
- EXTL2 (exostosin like glycosyltransferase 2)
- RGS20 (regulator of G protein signaling 20)
- ABCB5 (ATP binding cassette subfamily B member 5)
- DENND2A (DENN domain containing 2A)
- STON1 (stonin 1)
- PPT2 (palmitoyl-protein thioesterase 2)
- DDR2 (discoidin domain receptor tyrosine kinase 2)
- SORBS1 (sorbin and SH3 domain containing 1)
- SOX5 (SRY-box transcription factor 5)
- WLS (Wnt ligand secretion mediator)
- PARVA (parvin alpha)
- SGCD (sarcoglycan delta)
- TAF10 (TATA-box binding protein associated factor 10)
